Organism: Danio rerio
Source: Alliance of Genome Resources curated wild-type expression
Aspect: zebrafish anatomy

Genes expressed here (4):
- pcdh19 (protocadherin 19): (Adult, RNA in situ) PMID:25612302
- kiss1ra (KISS1 receptor a): (Adult, immunohistochemistry) PMID:31471710
- pcdh17 (protocadherin 17): (Adult, RNA in situ) PMID:25612302
- cdh6 (cadherin 6): (Adult, RNA in situ) PMID:25612302

Structure: nucleus of the descending root
Sensory trigeminal nucleus that lies at the mediodorsal edge of the descending trigeminal root (DV).  This nucleus is not clearly delineated.
Identifier: ZFA:0000245
Synonyms: sensory nucleus of the descending trigeminal root
Parent terms: is a sensory trigeminal nucleus
